# activin binding

Organism: Canis lupus familiaris
Source: Gene Ontology annotations
Aspect: molecular function
Evidence codes: IBA biological aspect of ancestor; IEA electronic annotation

Binding to activin, a dimer of inhibin-beta subunits.

Genes annotated directly (7):
- FST (follistatin): enables, IBA; IEA
- ACVR1B (activin A receptor type 1B): contributes to, IEA | enables, IBA; IEA
- ACVR2A (activin A receptor type 2A): enables, IEA
- FSTL3 (follistatin like 3): enables, IBA; IEA
- ACVR1 (activin A receptor type 1): enables, IEA
- TGFBR2 (transforming growth factor beta receptor 2): enables, IBA
- ACVR2B (activin A receptor type 2B): enables, IBA; IEA

Identifier: GO:0048185
Parent terms: is a protein-containing complex binding
